# NONMMUG001260

Organism: Mus musculus
Source: miEAA, NPInter mature

microRNAs (12):
mmu-miR-142a-3p, mmu-miR-181a-5p, mmu-miR-181b-5p, mmu-miR-181c-5p, mmu-miR-181d-5p, mmu-miR-217-5p, mmu-miR-376b-3p, mmu-miR-384-3p, mmu-miR-5127, mmu-miR-532-5p, mmu-miR-543-3p, mmu-miR-5624-3p
